# ZNF275 (zinc finger protein 275)

Organism: Homo sapiens
Source: ChEA3 tissue library, retina
Content: genes co-expressed with the factor in samples of this tissue

Co-expressed genes (300):
FAM222B, UBQLN2, MT-ND5, PPP1R3D, KIAA1191, GSK3A, SLC25A17, PRR36, MT-ND6, SPATA2, CENPBD1P, COG1, MT-ND1, MT-CO2, PRKACA, SYVN1, MT-CYB, MARK4, RAB5B, RNF185, FAM117A, MED29, LIN37, CABLES2, MT-ATP6,
SAT2, OCRL, PGAP4, ZNF415, RAPGEFL1, RNF10, SLC25A23, CTDNEP1, GRIK5, ZNF177, SNAP29, ERICH2, WIPF2, ELMO2, FIZ1, BCOR, MTND2P28, TMEM230, SMIM10L2B, TBL1X, DIRAS1, SP2, MT-ND2, MT-ND3, TBC1D17,
POM121, EPS15L1, GORASP2, EIF1B, VAMP2, MBTPS2, DMRTC1B, RAB7A, PSMF1, MIMS2, DYNLL2, ATP6V1E1, GPS2, ZNF416, MNT, IDS, BICRA, MAMLD1, PI4KA, HPS4, CRTC1, ATP5PF, PRR14, TUBG2, APOOL,
PDE4A, MT-ATP8, PTPRA, DMWD, USP51, KCTD2, TERF2, SPMIP4, SMDT1, PCIF1, ATP2B3, UBAP1, NTN5, POLR2A, CLIP3, VPS39, PPP1R11, DTNA, ZNF444, OCEL1, PLAGL2, SRP68, ZNF576, RAB9B, SYN1,
NKIRAS2, AURKC, ZNF17, CNOT3, UBE2L3, DLGAP4, COX10, SLC6A8, RTL8A, ZNF256, ATN1, RABL2B, ATP6AP1, RP11-178C3.1, ZNF174, DAZAP2, LIAT1, UBL7, ZNF582, ZNF592, LRFN3, NATD1, CCDC9, LCMT1, MANBAL,
MTATP6P1, NCSTN, MT-CO3, VAPB, MT-CO1, TSG101, KDM6B, ARL2BP, SIAH2, BEX2, EP300, TBKBP1, DYNLRB1, BEX4, PHKA2, THAP8, YPEL5, NBDY, H1-7, KCTD13, RAI2, GID8, EIF4E2, NOL4L, ATMIN,
N4BP1, ARL8A, NDUFA6, ZBTB7A, SLC41A1, TESK1, PHF1, VMA22, TMEM74B, ARMCX3, CCDC92, TBC1D22B, GABARAPL2, ZFP28, ZBTB4, POM121C, ZNF134, WBP2, OSBPL1A, NR1D1, LOC102723475, KAT14, RNF111, NDUFAF1, LRRC73,
MORF4L1, SREBF2, TMEM143, ZNF304, SCAF4, HID1, MED25, GOLGA7, ATP6V0C, ERG28, EIF1, MECP2, TAF12, ANO5, APLP1, RHOQ, TRIP4, MT-ND4, ZNF768, PPP1R12C, RWDD1, RNF167, ZNF223, RASGEF1A, EPO,
CDIP1, FAM219A, HLCS, TOX4, TSPYL2, AC006116.27, ZCCHC3, TXN2, ZDHHC9, DNAJB9, USP11, DHRS11, ATP6V1F, PRAF2, CLPTM1, ACE2, SELENOS, ODAD3, HIRIP3, DMRT2, ERBB4, TCEA2, ACTMAP, OSBPL2, MPP2,
CXCL16, COX6B1, MAN2A2, GABARAP, RTL8B, ATPAF1, ACO2, MAP1LC3B, MYPOP, CTXN2, STX8, SLC44A2, OPN4, CTD-2192J16.22, RAB11B, SNU13, TRAPPC1, MPPE1, ARHGAP44, GARIN5A, PACS1, SEZ6L2, TSHZ1, EIF4EBP2, BRD4,
SRCIN1, C19orf12, MAPK6, NEO1, MIEF1, IQSEC3, GLUD2, OAZ2, CCNK, LSM12, EFCAB14, AP1S2, ATG13, SDR39U1, RP11-64B16.2, YBX2, CTD-2583A14.1, AARD, SMIM10L2A, CFAP20, PPP3CB, FBRS, IGBP1, CHCHD10, GOT2,
DMRTC1, LDOC1, ACSL1, TSHZ3, MAPK3, PCYOX1L, GNAS, PIANP, UBE2E2, CHM, ZNF385A, MT-ND4L, SAP18, PRNP, DUSP8, SUMO3, ST13, RIPOR1, XXBAC-B444P24.10, SPCS2, POLDIP3, VPS25, GPATCH1, TTC9, CES2
